Disease: hereditary spherocytosis type 2
Species: Homo sapiens
Database: Rat Genome Database disease ontology annotations
Description: A hereditary spherocytosis that has material basis in an autosomal dominant mutation of the SPTB gene on chromosome 14q23.3.
Identifier: DOID:0110917
Synonyms: HS2; SPH2; Spherocytosis, Type 2
Parent terms: is a autosomal dominant disease; is a hereditary spherocytosis
Evidence codes: IAGP association of genotype and phenotype

Genes annotated directly (2):
- SPTB (spectrin beta, erythrocytic): IAGP from ClinVar; IAGP from OMIM; IAGP from ClinVar PMID:11703334; 5 more
- TBX1 (T-box transcription factor 1): IAGP from ClinVar PMID:14526392
